GO term: reactive oxygen species biosynthetic process
Species: Rattus norvegicus
Database: Gene Ontology annotations
Description: The chemical reactions and pathways resulting in the formation of reactive oxygen species, any molecules or ions formed by the incomplete one-electron reduction of oxygen.
Identifier: GO:1903409
Synonyms: reactive oxygen species anabolism; reactive oxygen species biosynthesis; reactive oxygen species formation; reactive oxygen species synthesis
Parent terms: is a biosynthetic process; is a reactive oxygen species metabolic process
Child terms with annotated genes: hydrogen peroxide biosynthetic process (13)
Aspect: biological process
Evidence codes: IEA electronic annotation; IMP mutant phenotype; ISO sequence orthology

Genes annotated directly (3):
- Ahr (aryl hydrocarbon receptor): involved in, IMP PMID:35788946
- Inava (innate immunity activator): involved in, IEA; ISO
- Ncf1 (neutrophil cytosolic factor 1): involved in, IMP PMID:21275845; IEA

Genes annotated directly: acts upstream of or within, ISO (9):
Abcc1, Abcc9, Abcg2, Blvra, Blvrb, Cysltr1, Dmd, Letmd1, Lipa

Further genes annotated to more specific terms (11):
- Acox1 (acyl-CoA oxidase 1)
- Cyba (cytochrome b-245 alpha chain)
- Cybb (cytochrome b-245 beta chain)
- Cyp1a1 (cytochrome P450, family 1, subfamily a, polypeptide 1)
- Cyp1a2 (cytochrome P450, family 1, subfamily a, polypeptide 2)
- Duox1 (dual oxidase 1)
- Duox2 (dual oxidase 2)
- Duoxa1 (dual oxidase maturation factor 1)
- Duoxa2 (dual oxidase maturation factor 2)
- Sod1 (superoxide dismutase 1)
- Sod2 (superoxide dismutase 2)
